Ileal Pouches
Homo sapiens, DisGeNET, all sources

UMLS: C0086447
Class: Acquired Abnormality

Score below 0.1, mostly text-mined (13):
FGFR1, GP2, HMOX1, IL1RN, NOS2, PTGS2, TNF, PLA2G15, MDFIC, ACSS2, NOD2, ACCS, MTFMT
